Organism: Rattus norvegicus
Source: miEAA, miRWalk GO mature

microRNAs (1):
- rno-miR-21-5p

microRNA set: GO0005123 death receptor binding
